H1FX
Homo sapiens, miEAA, miRTarBase mature

microRNAs (3):
- hsa-miR-1-3p
- hsa-miR-92a-3p
- hsa-miR-34a-5p
